Organism: Canis lupus familiaris
Source: Gene Ontology annotations
Aspect: biological process
Evidence codes: IBA biological aspect of ancestor; IEA electronic annotation; ISS sequence or structural similarity

Genes annotated directly (1):
- GHRL (ghrelin and obestatin prepropeptide): involved in, ISS

Genes annotated directly: involved in, IBA; IEA (8):
NTN5, MAP1B, MCF2, SCARF1, MAP1S, NTN3, NTN1, LST1

Genes annotated directly: involved in, IEA (6):
ACTL6B, FLRT1, GPR37, MAP1A, MPDZ, PRICKLE1

Further genes annotated to more specific terms (23):
ABITRAM BTBD3 CAMK2A CDC42 CHRNA7 CTNNA2 CTNND2 DCDC2 DOCK10 EPHB1 EPHB2 EPHB3 MAP2 MAP6 MAPK8IP2 PHACTR1 SHANK1 SHANK3 SLC12A5 SRGAP2 TAOK2 TMEM106B ZNF365

GO term: dendrite development
The process whose specific outcome is the progression of the dendrite over time, from its formation to the mature structure.
Identifier: GO:0016358
Parent terms: is a neuron projection development; is a anatomical structure development
Child terms with annotated genes: dendrite morphogenesis (19); dendritic spine development (12); basal dendrite development (1)
